Cone cells, Eye
Drosophila melanogaster, singleCellBase

Subtypes: Late photoreceptors and cone cells
Papers: Identification of genomic enhancers through spatial integration of single-cell transcriptomics and epigenomics
Tissue: Eye

Markers, PMID 32431014 (10):
- Ace (Acetylcholine esterase)
- brp (bruchpilot)
- CG15097 (uncharacterized protein)
- Dscam2 (Down syndrome cell adhesion molecule 2)
- nSyb (neuronal Synaptobrevin)
- retn (retained)
- ru (roughoid)
- SP2353 (SP2353)
- Syt4 (Synaptotagmin 4)
- w (white)
